Organism: Sus scrofa
Source: Gene Ontology annotations
Aspect: molecular function
Evidence codes: IBA biological aspect of ancestor; IEA electronic annotation

Genes annotated directly (1):
- CHAT: enables, IEA; IBA

GO term: choline O-acetyltransferase activity
Catalysis of the reaction: acetyl-CoA + choline = acetylcholine + CoA.
Identifier: GO:0004102
Parent terms: is a O-acetyltransferase activity
